Organism: Homo sapiens
Source: Enrichr library DisGeNET
Set type: genes associated with a disease
Resource: https://www.disgenet.org

Genes (17):
- ADA (adenosine deaminase)
- AQP1 (aquaporin 1 (Colton blood group))
- CD1A (CD1a molecule)
- CD207 (CD207 molecule)
- CD28 (CD28 molecule)
- CD68 (CD68 molecule)
- DPP4 (dipeptidyl peptidase 4)
- FOXP3 (forkhead box P3)
- IFNA1 (interferon alpha 1)
- IFNA13 (interferon alpha 13)
- IFNG (interferon gamma)
- IFNGR1 (interferon gamma receptor 1)
- IL10 (interleukin 10)
- IL4 (interleukin 4)
- IL6 (interleukin 6)
- TNF (tumor necrosis factor)
- VDR (vitamin D receptor)

Gene list: Post-kala-azar dermal leishmaniasis
